# regulation of spindle assembly

Organism: Mus musculus
Source: miEAA, miRPathDB GO Biological process mature

microRNAs (2):
mmu-miR-1932, mmu-miR-450a-5p
